SLC22A2
Homo sapiens, Harmonizome dataset Pathway Commons Protein-Protein Interactions

solute carrier family 22 (organic cation transporter), member 2. Polyspecific organic cation transporters in the liver, kidney, intestine, and other organs are critical for elimination of many endogenous small organic cations as well as a wide array of drugs and environmental toxins. This gene is one of three similar cation transporter genes located in a cluster on chromosome 6. The encoded protein contains twelve putative transmembrane domains and is a plasma integral membrane protein. It is found primarily in the kidney, where it may mediate the first step in cation reabsorption. [provided by RefSeq, Jul 2008] (NCBI Entrez Gene Database, 6582)

Link: http://www.ncbi.nlm.nih.gov/gene/6582
Set type: interacting protein
Association: protein-protein associations from low-throughput or high-throughput protein-protein interaction data
Measurement: association by data aggregation

Genes (9):
GTF2B, CST9L, SUMO2, EXT2, AGO3, ETV5, LSM4, POU2AF1, HYAL3
